Factor: NFYC (nuclear transcription factor Y subunit gamma)
Organism: Homo sapiens
Source: GTRD 20.06 (part 3 of 4)
Method: at least one ChIP-seq meta-cluster of the factor in the promoter, -1000 to +100 bp from the transcription start site

Bound genes, continued:
KIF3A, KIF3C, KIF4A, KIF5B, KIF6, KIFAP3, KIFBP, KIFC1, KIN, KIZ, KLC1, KLC4, KLF10, KLF11, KLF13, KLF15, KLF5, KLF6, KLF7, KLHDC10, KLHDC3, KLHDC4, KLHL12, KLHL20, KLHL24,
KLHL25, KLHL26, KLHL27, KLHL28, KLHL29, KLHL36, KLHL6, KLHL7, KLHL9, KLLN, KLRG1, KLRG2, KMT2A, KMT2C, KMT5A, KMT5B, KMT5C, KNL1, KNTC1, KPNA1, KPNA2, KPNA3, KPNA4, KPNA5, KPNA6,
KPNB1, KPNB1-DT, KPTN, KRABD2, KRABD4, KRABD5, KRAS, KRCC1, KRI1, KRIT1, KRR1, KRT18, KRT19, KRT8, KRTAP5-7, KRTAP5-AS1, KRTCAP2, KXD1, KYAT1, KYAT3, KYNU, L2HGDH, L3HYPDH, L3MBTL1, L3MBTL2,
LACC1, LACTB, LACTB2, LACTB2-AS1, LAD1, LAMA3, LAMC2, LAMP1, LAMP2, LAMP3, LAMTOR1, LAMTOR2, LAMTOR3, LAMTOR4, LAMTOR5, LAMTOR5-AS1, LANCL1, LAP3, LARGE1, LARP1, LARP4, LARP4B, LARP7, LARS1, LARS2,
LAS1L, LBHD1, LBR, LCA5, LCDR, LCLAT1, LCMT1, LCMT1-AS1, LCMT2, LDAH, LDHA, LDHD, LDLR, LEKR1, LEMD1, LEMD2, LEMD3, LENG1, LENG8, LENG8-AS1, LEO1, LETM1, LETM2, LETMD1, LFNG,
LGALS1, LGALS3BP, LGMN, LGR4, LHFPL4, LHFPL5, LHX2, LIAS, LIAT1, LIG1, LIG3, LIG4, LIMA1, LIMK2, LIN28B, LIN28B-AS1, LIN37, LIN52, LIN54, LIN7B, LIN7C, LINC00240, LINC00355, LINC00467, LINC00471,
LINC00485, LINC00564, LINC00620, LINC00624, LINC00642, LINC00652, LINC00654, LINC00667, LINC00680, LINC00839, LINC00853, LINC00856, LINC00863, LINC00869, LINC00886, LINC00934, LINC00957, LINC00964, LINC01003, LINC01089, LINC01124, LINC01126, LINC01128, LINC01134, LINC01144,
LINC01164, LINC01234, LINC01257, LINC01260, LINC01270, LINC01273, LINC01275, LINC01315, LINC01342, LINC01347, LINC01409, LINC01426, LINC01431, LINC01504, LINC01511, LINC01547, LINC01554, LINC01569, LINC01572, LINC01582, LINC01586, LINC01607, LINC01609, LINC01623, LINC01635,
LINC01639, LINC01644, LINC01703, LINC01742, LINC01756, LINC01775, LINC01778, LINC01794, LINC01843, LINC01844, LINC01962, LINC01970, LINC01972, LINC02008, LINC02018, LINC02139, LINC02166, LINC02168, LINC02169, LINC02204, LINC02210, LINC02210-CRHR1, LINC02213, LINC02226, LINC02259,
LINC02321, LINC02324, LINC02328, LINC02352, LINC02356, LINC02363, LINC02381, LINC02453, LINC02473, LINC02475, LINC02482, LINC02535, LINC02569, LINC02572, LINC02579, LINC02614, LINC02615, LINC02777, LINC02818, LINC02953, LINC02983, LINC02985, LINC03011, LINC03014, LINC03040,
LINC03065, LINC03100, LINC03143, LINC03146, LINS1, LIPG, LIPT1, LIPT2, LIPT2-AS1, LIX1L, LIX1L-AS1, LLGL1, LLGL2, LMAN1, LMAN2, LMAN2L, LMBR1, LMBR1L, LMBRD1, LMBRD2, LMCD1, LMF2, LMLN, LMNB1, LMNB1-DT,
LMNTD2, LMO4, LMO7, LMOD1, LMTK2, LNC-LBCS, LNCMB1, LNP1, LNPEP, LNPK, LNX2, LOC100130612, LOC100287498, LOC100288637, LOC100289230, LOC100422399, LOC100506235, LOC100507250, LOC100507384, LOC100652758, LOC100652967, LOC100996437, LOC100996660, LOC101926907, LOC101927344,
LOC101927572, LOC101927609, LOC101927687, LOC101927702, LOC101927993, LOC101928053, LOC101928107, LOC101928782, LOC101929408, LOC101929536, LOC101929566, LOC101929609, LOC102723324, LOC102723834, LOC102724023, LOC102724087, LOC102724594, LOC105274304, LOC105369167, LOC105370532, LOC105370921, LOC105370941, LOC105370947, LOC105371062, LOC105371083,
LOC105371430, LOC105372165, LOC105372295, LOC105372430, LOC105372480, LOC105372705, LOC105373888, LOC105374796, LOC105376060, LOC105376314, LOC105377134, LOC105379109, LOC107984851, LOC107984948, LOC107985532, LOC107986277, LOC122526780, LOC124900192, LOC124900193, LOC124900275, LOC124900291, LOC124900339, LOC124900430, LOC124900436, LOC124900562,
LOC124901355, LOC124901405, LOC124901449, LOC124902108, LOC124902453, LOC124902769, LOC124903031, LOC124903629, LOC124903667, LOC124904048, LOC124904154, LOC124904544, LOC124904613, LOC124904634, LOC124904695, LOC124904701, LOC124904795, LOC124904890, LOC124904917, LOC124905119, LOC127814295, LOC283683, LOC791091, LOC93429, LOH12CR2,
LONP1, LONRF1, LONRF3, LPCAT1, LPCAT3, LPXN, LRATD1, LRBA, LRCH3, LRCH4, LRFN4, LRG1, LRIF1, LRIG1, LRIG2, LRIG2-DT, LRIG3, LRIG3-DT, LRP2BP, LRP3, LRP4-AS1, LRP6, LRPPRC, LRR1, LRRC14,
LRRC20, LRRC23, LRRC27, LRRC28, LRRC37A3, LRRC37A5P, LRRC40, LRRC41, LRRC45, LRRC46, LRRC47, LRRC49, LRRC4C, LRRC51, LRRC57, LRRC59, LRRC73, LRRC74B, LRRC75B, LRRC78P, LRRC8A, LRRC8B, LRRC8D, LRRC9, LRRCC1,
LRRIQ1, LRSAM1, LSG1, LSM1, LSM10, LSM11, LSM14A, LSM14B, LSM2, LSM4, LSM5, LSM6, LSM7, LSM8, LSR, LSS, LTA4H, LTAP1, LTBP4, LTN1, LTO1, LTV1, LUC7L, LUC7L2, LUC7L3,
LY6S-AS1, LYAR, LYPD6, LYPLA1, LYPLA2, LYPLAL1, LYPLAL1-DT, LYRM1, LYRM2, LYRM4, LYRM7, LYSMD1, LYSMD3, LYSMD4, LYST, LZIC, LZTFL1, LZTR1, LZTS1, LZTS3, M6PR, MACC1, MACF1, MACIR, MACO1,
MACROD2, MACROH2A1, MAD1L1, MAD2L1BP, MAEA, MAF, MAF1, MAFA, MAFTRR, MAGEF1, MAGI1, MAGI2-AS3, MAGI3, MAGOH, MAGOH-DT, MAGOHB, MAGT1, MAHAC, MAK, MAK16, MALAT1, MALSU1, MAML1, MAML3, MAN1A1,
MAN1A2, MAN1B1, MAN1B1-DT, MAN1C1, MAN2A1, MAN2B1, MAN2B2, MAN2C1, MANBAL, MANEA-DT, MANF, MAOA, MAP1A, MAP1LC3B, MAP1LC3B2, MAP1S, MAP2K1, MAP2K2, MAP2K3, MAP2K4P1, MAP2K7, MAP3K11, MAP3K12, MAP3K13, MAP3K14,
MAP3K20, MAP3K20-AS1, MAP3K3, MAP3K5, MAP3K7, MAP3K7CL, MAP3K8, MAP3K9, MAP3K9-DT, MAP4, MAP4K1, MAP4K5, MAP7-AS1, MAPDA, MAPK1, MAPK10, MAPK11, MAPK14, MAPK6, MAPK6-DT, MAPK7, MAPK8, MAPK8IP1, MAPK8IP2, MAPK8IP3,
MAPK9, MAPKAPK3, MAPKAPK5, MAPKAPK5-AS1, MAPKBP1, MAPRE1, MAPRE2, MARCHF2, MARCHF3, MARCHF4, MARCHF5, MARCHF6, MARCHF6-DT, MARCHF7, MARCHF8, MARCKS, MARCKSL1, MARF1, MARK3, MARS1, MARS2, MARVELD1, MASP2, MAST3, MAST4,
MASTL, MAT2B, MATCAP1, MATCAP2, MATR3, MAU2, MAVS, MAZ, MBD1, MBD3, MBD4, MBD5, MBD6, MBIP, MBNL1, MBNL2, MBOAT2, MBOAT7, MBTD1, MBTPS1, MBTPS2, MC1R, MCAT, MCCC1, MCCC2,
MCEE, MCFD2, MCL1, MCM10, MCM2, MCM3, MCM3AP, MCM3AP-AS1, MCM4, MCM5, MCM6, MCM7, MCM8, MCM8-AS1, MCMBP, MCOLN1, MCRS1, MCTP1, MCTS2, MCU, MDC1, MDH1, MDH1B, MDH2, MDM2,
MDM4, MDN1, MDP1, ME2, MEA1, MEAK7, MECP2, MECR, MED1, MED10, MED13, MED13L, MED15, MED15P9, MED16, MED17, MED18, MED19, MED20, MED21, MED22, MED23, MED24, MED25, MED26,
MED27, MED29, MED30, MED31, MED4, MED6, MED7, MED8, MED9, MEF2A, MEF2D, MEGF8, MEGF9, MEI1, MEIS1, MEIS2, MEMO1, MEN1, MEPCE, MESD, MET, METAP1, METAP1D, METAP2, METRN,
METTL1, METTL13, METTL14, METTL14-DT, METTL15, METTL16, METTL17, METTL18, METTL23, METTL25, METTL25B, METTL27, METTL2A, METTL2B, METTL3, METTL4, METTL5, METTL8, METTL9, MEX3B, MEX3C, MFAP3, MFF, MFF-DT, MFN1,
MFN2, MFSD11, MFSD12, MFSD2A, MFSD8, MGA, MGAT1, MGAT2, MGAT4A, MGAT5, MGME1, MGRN1, MGST1, MGST2, MIA, MIA3, MIB1, MIB2, MICA, MICAL2, MICAL3, MICALL2, MICB, MICOS13, MICU1,
MICU2, MID1IP1, MIDEAS, MIDN, MIEF1, MIEF2, MIEN1, MIER1, MIER2, MIF, MIF4GD, MIGA1, MIGA2, MIIP, MIMS1, MIMT1, MINDY1, MINDY2, MINDY2-DT, MINK1, MIPEP, MIPEPP3, MIR100HG, MIR1289-1, MIR1302-3,
MIR130AHG, MIR145, MIR153-1, MIR1538, MIR17HG, MIR181A2HG, MIR1827, MIR191, MIR193BHG, MIR194-2HG, MIR210, MIR210HG, MIR2113HG, MIR22HG, MIR301B, MIR3124, MIR3143, MIR3178, MIR3180-4, MIR3181, MIR3188, MIR3189, MIR320A, MIR3613, MIR3646,
MIR3659HG, MIR3661, MIR378D2HG, MIR3912, MIR3913-1, MIR3928, MIR4437, MIR4449, MIR4453HG, MIR4458HG, MIR4466, MIR4470, MIR4479, MIR4482, MIR449C, MIR4505, MIR4512, MIR4514, MIR4519, MIR4521, MIR4530, MIR4716, MIR4726, MIR4727, MIR4734,
MIR4754, MIR4999, MIR5087, MIR5091, MIR5093, MIR5188, MIR5189, MIR548AL, MIR548AW, MIR5588, MIR5695, MIR5696, MIR5700, MIR5708, MIR575, MIR6081, MIR6089, MIR638, MIR7-3, MIR7-3HG, MIR762HG, MIR7845, MIR8059, MIR9-1HG, MIR9-3HG,
MIR933, MIRLET7I, MIRLET7IHG, MIS12, MIS18A, MIS18BP1, MISFA, MITD1, MIX23, MKI67, MKKS, MKLN1, MKNK1, MKRN1, MKRN2, MKRN3, MKS1, MLEC, MLF1, MLF1-DT, MLH1, MLLT1, MLLT3, MLLT6, MLST8,
MLX, MLXIP, MLYCD, MMAB, MMACHC, MMADHC, MMD, MMP11, MMS19, MMS22L, MMUT, MN1, MNAT1, MNMIP1, MNS1, MNT, MNX1, MOB1A, MOB3A, MOB4, MOCS1, MOGAT1, MOGS, MON1A, MON1B,
MON2, MORC2, MORC3, MORC4, MORF4L1, MORF4L2, MORN1, MORN2, MORN4, MORN5, MOSPD2, MOSPD3, MOV10L1, MPC1, MPC2, MPDU1, MPDU1-AS1, MPDZ, MPHOSPH10, MPHOSPH6, MPHOSPH8, MPHOSPH9, MPI, MPLKIP, MPND,
MPP1, MPP2, MPPE1, MPRIP, MPV17, MPV17L, MPV17L2, MPZL1, MPZL3, MR1, MRE11, MRFAP1, MRFAP1L2, MRM2, MRM3, MRNIP, MRNIP-DT, MROH1, MROH8, MRPL1, MRPL10, MRPL11, MRPL12, MRPL13, MRPL15,
MRPL16, MRPL17, MRPL18, MRPL19, MRPL2, MRPL20, MRPL20-AS1, MRPL21, MRPL22, MRPL24, MRPL27, MRPL28, MRPL3, MRPL30, MRPL32, MRPL33, MRPL34, MRPL35, MRPL36, MRPL37, MRPL38, MRPL39, MRPL4, MRPL40, MRPL43,
MRPL44, MRPL45, MRPL47, MRPL48, MRPL49, MRPL50, MRPL51, MRPL52, MRPL53, MRPL55, MRPL57, MRPL58, MRPL9, MRPS10, MRPS12, MRPS14, MRPS15, MRPS16, MRPS17, MRPS18A, MRPS18B, MRPS18C, MRPS2, MRPS21, MRPS22,
MRPS23, MRPS24, MRPS25, MRPS27, MRPS28, MRPS30, MRPS30-DT, MRPS31, MRPS31P5, MRPS33, MRPS34, MRPS35, MRPS5, MRPS9, MRRF, MRS2, MRTFA, MRTO4, MSANTD4, MSH2, MSH3, MSH5, MSH5-SAPCD1, MSH6, MSL3,
MSL3P1, MSMO1, MSRB1, MST1, MST1R, MSTO1, MSX1, MT2A, MTA1, MTA2, MTAP, MTARC1, MTBP, MTCH2, MTCP1, MTERF1, MTERF2, MTERF3, MTERF4, MTF1, MTF2, MTFMT, MTFP1, MTFR1, MTFR2,
MTG1, MTG2, MTHFD1, MTHFD1L, MTHFD2, MTHFD2L, MTHFR, MTHFSD, MTIF2, MTIF3, MTM1, MTMR12, MTMR14, MTMR2, MTMR4, MTMR9, MTMR9LP, MTNAP1, MTO1, MTOR, MTR, MTRES1, MTREX, MTRFR, MTRR,
MTTP, MTURN, MTX2, MTX3, MUC1, MUL1, MUS81, MUTYH, MVB12A, MVB12B, MVD, MVK, MXD1, MXD3, MXD4, MXRA8, MYBL1, MYC, MYCBP2, MYCL, MYDGF, MYG1, MYH10, MYH14, MYH9,
MYH9-DT, MYL11, MYL12-AS1, MYL12A, MYL12B, MYL5, MYL6, MYL6B-AS1, MYLIP, MYNN, MYO15B, MYO19, MYO1B, MYO1E, MYO5C, MYO9B, MYOM2, MYPOP, MYRIP, MZF1, MZT1, MZT2A, MZT2B, N4BP1, N4BP2L2,
NAA10, NAA20, NAA35, NAA40, NAA50, NAA60, NAA80, NABP1, NABP2, NACA, NACC1, NADK, NADK2, NAF1, NAGA, NAGK, NAGLU, NAGPA, NAIF1, NAMPT, NAMPT-AS1, NANOS1, NANS, NAP1L2, NAP1L3,
NAP1L4, NAPA, NAPB, NAPEPLD, NAPRT, NARF, NARF-AS2, NARS1, NASP, NAT1, NAT10, NAT9, NATD1, NAV2, NAXD, NBEAL1, NBEAL2, NBPF1, NBPF25P, NBPF3, NBR1, NBR2, NCAPD2, NCAPD3, NCAPG,
NCAPG2, NCAPH, NCAPH2, NCBP1, NCBP2, NCBP2AS2, NCBP3, NCDN, NCEH1, NCK1, NCK1-DT, NCKAP5L, NCOA2, NCOA3, NCOA4, NCOR1, NDC1, NDC80, NDE1, NDEL1, NDFIP2, NDFIP2-AS1, NDOR1, NDRG4, NDST2,
NDUFA10, NDUFA11, NDUFA12, NDUFA13, NDUFA2, NDUFA3, NDUFA5, NDUFA6, NDUFA6-DT, NDUFA7, NDUFA8, NDUFA9, NDUFAB1, NDUFAF1, NDUFAF2, NDUFAF3, NDUFAF5, NDUFAF6, NDUFAF7, NDUFAF8, NDUFB1, NDUFB10, NDUFB11, NDUFB3, NDUFB4,
NDUFB5, NDUFB6, NDUFB7, NDUFC2, NDUFC2-KCTD14, NDUFS1, NDUFS2, NDUFS3, NDUFS4, NDUFS7, NDUFS8, NDUFV1, NDUFV1-DT, NDUFV2-AS1, NDUFV3, NEAT1, NEBL, NECAB3, NECAP1, NECAP2, NEDD4, NEDD4L, NEDD9, NEIL3, NEK10,
NEK2, NEK2-DT, NEK4, NEK7, NELFA, NELFE, NEMF, NEMP1, NET1, NEU1, NEU3, NEURL2, NEURL4, NF2, NFAT5, NFATC2IP, NFATC3, NFATC4, NFE2L1, NFE2L1-DT, NFE2L2, NFIA, NFIX, NFKB2, NFKBIB,
NFKBIL1, NFKBIZ, NFRKB, NFS1, NFX1, NFXL1, NFYA, NFYB, NFYC, NGDN, NGLY1, NHERF1, NHLRC1, NHLRC3, NHP2, NHSL1, NIBAN3, NICN1, NID1, NID2, NIFK, NIFK-AS1, NIM1K, NIPA2, NIPAL1,
NIPAL3, NIPSNAP2, NISCH, NKAIN4, NKAPD1, NKAPP1, NKD1, NKILA, NKIRAS1, NKIRAS2, NKPD1, NKTR, NKX3-1, NKX3-2, NLE1, NLGN2, NLK, NLRP14, NLRX1, NME1, NME1-NME2, NME6, NME7, NME9, NMNAT1,
NMRAL1, NMRK1, NMT1, NOAZFP, NOB1, NOC3L, NOC4L, NOD1, NOL10, NOL11, NOL12, NOL3, NOL4, NOL4L, NOL6, NOL7, NOL9, NOLC1, NOM1, NOMO2, NOMO3, NONO, NOP10, NOP14, NOP16,
NOP2, NOP53, NOP56, NOP58, NOP9, NOPCHAP1, NORAD, NOS3, NOSIP, NOTCH3, NOVA1, NOVA1-DT, NOXA1, NPAT, NPC1, NPC1L1, NPC2, NPDC1, NPHP1, NPHP3, NPHP3-ACAD11, NPHP4, NPIPB2, NPLOC4, NPM1,
NPM3, NPPB, NPPC, NPRL2, NPRL3, NPTN, NPW, NQO1, NQO1-DT, NR0B2, NR1D1, NR1D2, NR1H2, NR1H3, NR2C1, NR2C2, NR2F1, NR2F1-AS1, NR2F2, NR2F2-AS1, NR3C1, NR3C2, NR4A2, NR5A1, NR6A1,
NRARP, NRAV, NRBF2, NRBP1, NRDC, NRF1, NRGN, NRIP1, NRL, NRP1, NRP2, NRSN2, NRSN2-AS1, NRXN1, NRXN2, NRXN3, NSA2, NSD2, NSD3, NSDHL, NSFL1C, NSL1, NSMCE1, NSMCE1-DT, NSMCE2,
NSMCE3, NSMF, NSRP1, NSUN2, NSUN3, NSUN5, NSUN6, NT5DC2, NTAN1, NTHL1, NUAK2, NUB1, NUBP2, NUBPL, NUCB1, NUCB2, NUCKS1, NUCLEOLIN, NUDC, NUDCD1, NUDCD2, NUDCD3, NUDT1, NUDT13, NUDT15,
NUDT16, NUDT16-DT, NUDT16L1, NUDT17, NUDT18, NUDT19, NUDT2, NUDT21, NUDT22, NUDT3, NUDT5, NUF2, NUFIP1, NUFIP2, NUMA1, NUP107, NUP133, NUP153, NUP155, NUP160, NUP188, NUP205, NUP214, NUP35, NUP37,
NUP42, NUP43, NUP54, NUP58, NUP62, NUP62CL, NUP85, NUP88, NUP93, NUP93-DT, NUP98, NUS1, NUSAP1, NUTM1, NUTM2A-AS1, NUTM2B-AS1, NVL, NXF1, NXPE3, NXPH1, NXT1, NXT2, OARD1, OAS1, OASL,
OAT, OAZ1, OAZ3, OBI1, OBSL1, OCEL1, OCIAD1, ODAD1, ODAD3, ODAD4, ODC1, ODF2, ODF2L, OFD1, OGA, OGDH, OGDHL, OGFOD1, OGFOD2, OGG1, OGT, OIP5, OIP5-AS1, OLA1, OLFM1,
OLMALINC, OMA1, ONECUT1, ONECUT2, OPA1, OPA3, OPRM1, OR1AB1P, OR2I1, ORAI1, ORAI3, ORC1, ORC2, ORC3, ORC4, ORC5, ORC6, ORMDL1, ORMDL2, ORMDL3, OS9, OSBP, OSBP2, OSBPL10, OSBPL11,
OSBPL3, OSBPL8, OSBPL9, OSCAR, OSCP1, OSER1, OSER1-DT, OSGEP, OSGIN2, OSR2, OSTC, OSTF1, OTOAP1, OTUB1, OTUB2, OTUD3, OTUD5, OTUD6A, OTUD6B, OTUD6B-AS1, OTULIN, OTULIN-DT, OTULINL, OTX1, OVCA2,
OXA1L, OXA1L-DT, OXCT1, OXLD1, OXNAD1, OXR1, OXSM, OXSR1, P2RX6, P2RX7, P3H1, P3H3, P4HA1, P4HA2-AS1, P4HB, P4HTM, PA2G4, PAAF1, PABIR1, PABIR2, PABIR3, PABPC1, PABPC1L, PABPN1, PACRG,
PACRGL, PACS2, PACSIN2, PAF1, PAFAH1B2, PAFAH2, PAIP2, PAIP2B, PAK1IP1, PAK2, PAK4, PALB2, PALS1, PAM16, PAN2, PANK1, PANK2, PANK3, PANX1, PAPOLA, PAPSS1, PAQR4, PARAIL, PARD6A, PARD6B,
PARG, PARGP1, PARK7, PARL, PARN, PARP11, PARP16, PARP2, PARP3, PARP6, PARPBP, PARS2, PASK, PATL2, PAX9, PAXBP1, PAXIP1, PBK, PBRM1, PBX1, PBX3, PBXIP1, PC, PCAT7, PCBP1,
PCBP1-AS1, PCBP2, PCBP4, PCCA, PCCB, PCDH1, PCDH10, PCDH10-DT, PCDH9, PCDHGC3, PCF11, PCGF1, PCGF2, PCGF3-AS1, PCGF5, PCID2, PCIF1, PCK1, PCK2, PCLAF, PCLO, PCM1, PCNA, PCNT, PCNX3,
PCNX4, PCNX4-DT, PCOTH, PCP4, PCP4L1, PCSK1, PCSK4, PCSK7, PCSK9, PCYOX1, PCYOX1L, PCYT1A, PCYT2, PDAP1, PDCD10, PDCD11, PDCD2, PDCD2L, PDCD4, PDCD6, PDCD6IP, PDCD6IPP2, PDCD7, PDCL, PDCL3,
PDE11A, PDE4A, PDE4C, PDE6D, PDE7A, PDE8A, PDF, PDHA1, PDHB, PDHX, PDIA3, PDIA4, PDIA5, PDIA6, PDIK1L, PDK1, PDK2, PDK3, PDLIM7, PDP1, PDP2, PDPK1, PDPR, PDS5A, PDS5B,
PDSS2, PDX1, PDXDC1, PDXDC2P, PDXDC2P-NPIPB14P, PDXP, PDXP-DT, PDZD11, PDZD7, PDZD8, PEBP1, PEDS1, PEDS1-UBE2V1, PEF1, PEG3, PELATON, PELP1, PELP1-DT, PEMT, PER1, PER2, PER3, PET100, PET117, PEX1,
PEX10, PEX12, PEX14, PEX16, PEX19, PEX2, PEX3, PEX39, PEX6, PEX7, PFAS, PFDN1, PFDN6, PFKFB2, PFKFB4, PFKM, PFN1, PFN4, PGAM5, PGAP2, PGAP3, PGAP4, PGBD1, PGBD2, PGBD4,
PGBD5, PGC, PGCKA1, PGD, PGK1, PGK2, PGLS-DT, PGLYRP2, PGM2, PGM2L1, PGM3, PGP, PGRMC1, PGRMC2, PGS1, PHAF1, PHAX, PHB1, PHB2, PHC2, PHETA1, PHF1, PHF12, PHF13, PHF14,
PHF19, PHF20, PHF20L1, PHF23, PHF3, PHF5A, PHF6, PHF7, PHF8, PHGDH, PHKB, PHKG2, PHLDA1, PHLDB2, PHLPP1, PHOSPHO1, PHOSPHO2, PHPT1, PHRF1, PHTF2, PHYH, PHYHIP, PI4K2A, PIAS1, PIAS4,
PIBF1, PICALM, PICK1, PIDD1, PIERCE1, PIERCE2, PIEZO2, PIF1, PIGA, PIGB, PIGBOS1, PIGC, PIGF, PIGG, PIGH, PIGK, PIGL, PIGM, PIGN, PIGO, PIGO-AS1, PIGP, PIGS, PIGT, PIGU,
PIGW, PIH1D1, PIH1D2, PIK3AP1, PIK3C2A, PIK3C2B, PIK3C3, PIK3CB, PIK3IP1, PIK3R1, PIK3R3, PIK3R4, PIKFYVE, PIM1, PIM2, PIM3, PIMREG, PIN1, PIN1-DT, PIN4, PINLYP, PINX1, PIP4K2B, PIP4P1, PIP4P2,
PIP5K1A, PIP5K1B, PIP5K1C, PIP5KL1, PIPOX, PISD, PITHD1, PITPNA-AS1, PITPNB, PITPNC1, PITPNM1, PITRM1, PITX2, PITX3, PIWIL2, PIWIL4, PJA2, PJVK, PKD1P6, PKIG, PKLR, PKM, PKMYT1, PKN2, PKNOX1,
PKP2, PKP3, PKP4, PLA2G15, PLA2G3, PLA2G4E-AS1, PLA2G6, PLAA, PLAC1, PLAC8, PLAG1, PLBD1, PLCB2, PLCG1, PLCL1, PLCXD1, PLCXD2, PLD3, PLD6, PLEKHA6, PLEKHA8, PLEKHD1, PLEKHF1, PLEKHG2, PLEKHH2,
PLEKHH3, PLEKHJ1, PLEKHM1, PLEKHM1P1, PLEKHM3, PLGRKT, PLIN3, PLIN4, PLIN5, PLK1, PLK3, PLK4, PLOD2, PLPBP, PLPP1, PLPP5, PLPP6, PLPP7, PLPPR1, PLS1, PLS3, PLTP, PLXDC1, PLXNC1, PMEL,
PMEPA1, PMF1, PMF1-BGLAP, PMM1, PMPCA, PMS1, PMS2, PMS2CL, PMS2P3, PMS2P4, PNKD, PNKP, PNMA1, PNN, PNO1, PNP, PNPLA2, PNPLA3, PNPLA4, PNPLA6, PNPLA8, PNPO, PNPT1, PNRC1, PNRC1-DT,
PNRC2, POC1A, POC1B-GALNT4, POC5, PODXL2, POFUT4, POGK, POGLUT1, POGLUT2, POGLUT3, POGZ, POLA1, POLA2, POLD1, POLD2, POLD3, POLD4, POLDIP2, POLE, POLE2, POLE4, POLG, POLG-DT, POLG2, POLH,
POLI, POLK, POLL, POLM, POLN, POLQ, POLR1A, POLR1E, POLR1F, POLR1H, POLR1HASP, POLR2B, POLR2C, POLR2D, POLR2E, POLR2G, POLR2H, POLR2I, POLR2J, POLR2J4, POLR2K, POLR2M, POLR3A, POLR3B, POLR3C,
POLR3D, POLR3E, POLR3F, POLR3GL, POLR3H, POLR3K, POLRMT, POM121, POM121C, POMP, POMT1, POMT2, POP1, POP4, POP5, POR, PORCN, PORCN-DT, POT1, POTEF, POU2F1, POU3F1, POU3F2, POU5F1, POU6F1,
PPA2, PPAN, PPAN-P2RY11, PPARA, PPARD, PPCDC, PPEF1, PPFIA1, PPFIA3, PPFIBP1, PPFIBP2, PPHLN1, PPIA, PPIB, PPIE, PPIEL, PPIF, PPIG, PPIH, PPIL1, PPIL2, PPIL4, PPIP5K2, PPM1A, PPM1B,
PPM1D, PPM1G, PPM1H, PPM1K, PPM1K-DT, PPM1N, PPME1, PPOX, PPP1CB, PPP1R10, PPP1R11, PPP1R12B, PPP1R12C, PPP1R13B, PPP1R13B-DT, PPP1R14B, PPP1R15B, PPP1R18, PPP1R1B, PPP1R2, PPP1R21, PPP1R35, PPP1R35-AS1, PPP1R37, PPP1R3C,
PPP1R3E, PPP1R3F, PPP1R7, PPP1R8, PPP2CA, PPP2R1A, PPP2R2C, PPP2R2D, PPP2R3B, PPP2R3C, PPP2R5A, PPP2R5B, PPP2R5C, PPP2R5D, PPP2R5E, PPP3CA, PPP3CA-DT, PPP3R1, PPP4C, PPP4R3A, PPP4R3B, PPP4R3B-DT, PPP5C, PPP5D1P, PPP6C,
PPP6R1, PPP6R3, PPRC1, PPT2, PPT2-EGFL8, PPWD1, PQBP1, PRADC1, PRANCR, PRC1, PRCC, PRCP, PRDM1, PRDM10, PRDM10-DT, PRDM11, PRDM2, PRDM9, PRDX1, PRDX4, PRDX5, PRDX6, PRECSIT, PRELID1, PRELID2,
PRG4, PRH1, PRH1-PRR4, PRICKLE1, PRICKLE3, PRIM1, PRIMPOL, PRKAA1, PRKAB1, PRKAB2, PRKACA, PRKACB, PRKAG1, PRKAR1A, PRKCE, PRKCI, PRKCSH, PRKCZ, PRKCZ-DT, PRKD2, PRKDC, PRKN, PRKRA, PRKRIP1, PRLHR,
PRMT1, PRMT2, PRMT2IP, PRMT3, PRMT5, PRMT5-DT, PRMT7, PRMT9, PRNP, PROC, PROCA1, PROCR, PRORP, PRORSD1P, PROSER1, PROSER3, PROX1, PROX1-AS1, PRP4K, PRPF18, PRPF19, PRPF3, PRPF31, PRPF38A, PRPF38B,
PRPF4, PRPF40A, PRPF40B, PRPF6, PRPF8, PRPSAP1, PRPSAP2, PRR11, PRR13, PRR14, PRR14L, PRR15, PRR23B, PRR3, PRR36, PRR4, PRRC2A, PRRG2, PRRT1, PRRT2, PRRT3-AS1, PRSS16, PRSS27, PRTG, PRUNE1,
PRXL2B, PSAP, PSAT1, PSD, PSD2-AS1, PSD4, PSENEN, PSKH1, PSMA1, PSMA2, PSMA3, PSMA3-AS1, PSMA4, PSMA5, PSMA6, PSMB1, PSMB10, PSMB3, PSMB4, PSMB5, PSMB6, PSMB7, PSMB8, PSMB9, PSMC2,
PSMC3, PSMC3IP, PSMC4, PSMD1, PSMD10, PSMD11, PSMD12, PSMD14, PSMD14-DT, PSMD2, PSMD3, PSMD4, PSMD5, PSMD6, PSMD7, PSMD7-DT, PSMD8, PSMD9, PSME2, PSME2P3, PSME3, PSME3IP1, PSMF1, PSMG1, PSMG2,
PSMG3, PSMG3-AS1, PSMG4, PSPC1, PSPH, PSRC1, PSTK, PTAR1, PTBP1, PTCD1, PTCD2, PTCD3, PTCH1, PTCH2, PTDSS2, PTEN, PTGER4, PTGES3, PTGES3L, PTGES3L-AARSD1, PTGR2, PTGR3, PTH2R, PTK2B, PTK6,
PTMA, PTOV1, PTP4A1, PTP4A2, PTP4A3, PTPDC1, PTPN1, PTPN11, PTPN12, PTPN13, PTPN18, PTPN23, PTPN23-DT, PTPN3, PTPN4, PTPN6, PTPRA, PTPRE, PTPRG, PTPRK, PTPRN, PTPRS, PTRH1, PTRH2, PTRHD1,
PTTG1, PTTG1IP, PUDP, PUF60, PUM2, PUM3, PURA, PURB, PURG, PUS1, PUS7L, PUSL1, PWP1, PWWP2A, PWWP3A, PXDC1, PXMP2, PXMP4, PXN-AS1, PYCR1, PYCR2, PYCR3, PYM1, PYROXD1, PYROXD2,
PYURF, QARS1, QDPR, QPCTL, QRICH1, QRSL1, QTGAL, QTRT1, QTRT2, R3HCC1, R3HCC1L, R3HDM1, R3HDM2, R3HDM2-DT, R3HDML-AS1, RAB10, RAB11A, RAB11B, RAB11B-AS1, RAB11FIP3, RAB11FIP4, RAB11FIP5, RAB14, RAB17, RAB17-DT,
RAB1A, RAB1B, RAB21, RAB24, RAB25, RAB26, RAB27A, RAB28, RAB29, RAB2B, RAB30, RAB30-DT, RAB37, RAB39A, RAB3A, RAB3C, RAB3D, RAB3GAP2, RAB40B, RAB40C, RAB4A, RAB4B, RAB5A, RAB5B, RAB5C,
RAB5IF, RAB6A, RAB7A, RAB8A, RAB8B, RABAC1, RABEP2, RABGAP1, RABGEF1, RABIF, RABL3, RACGAP1, RAD1, RAD17, RAD18, RAD21, RAD23A, RAD50, RAD51AP1, RAD51B, RAD51C, RAD52, RAD54B, RAD54L, RAD9A,
RAD9B, RADIL, RAE1, RAET1G, RAF1, RAG1, RALA, RALB, RALBP1, RALGAPA1, RALGAPA2, RALGAPB, RALGDS, RALGPS1, RALY, RAMAC, RAMACL, RANBP1, RANBP10, RANBP2, RANBP3, RANBP3-DT, RANBP6, RANGAP1, RANGRF,
RAP1GAP, RAP2A, RAP2B, RAPGEF6, RAPGEFL1, RARA, RARG, RARS1, RARS2, RASA1, RASAL2, RASAL2-AS1, RASGEF1B, RASGEF1C, RASL11A, RASL11B, RASSF1, RASSF1-AS1, RASSF4, RASSF6, RASSF7, RAVER1, RB1, RB1-DT, RBBP4,
RBBP5, RBBP6, RBBP7, RBBP9, RBFA, RBFOX2, RBIS, RBL2, RBM10, RBM12, RBM14, RBM14-RBM4, RBM15, RBM15-AS1, RBM15B, RBM17, RBM18, RBM19, RBM22, RBM23, RBM25, RBM26, RBM26-AS1, RBM27, RBM27-POU4F3,
RBM28, RBM3, RBM34, RBM39, RBM4, RBM41, RBM42, RBM43, RBM45, RBM47, RBM48, RBM4B, RBM5, RBM6, RBM7, RBM8A, RBMX, RBMX2, RBMXL1, RBPJ, RBSN, RBX1, RC3H1, RC3H1-DT, RC3H2,
RCAN1, RCBTB2, RCC1L, RCCD1, RCHY1, RCL1, RCN2, RCOR1, RCOR3, RDH10-AS1, RDH13, RDH14, RECK, RECQL, RECQL4, RECQL5, REEP4, REEP6, RELB, RELCH, RELL1, REPS2, RER1, RERE, RESF1,
RETREG3, RETSAT, REX1BD, REXO1, REXO2, REXO4, REXO5, RFC1, RFC3, RFC4, RFC5, RFESD, RFFL, RFT1, RFWD3, RFX1, RFX2, RFX5, RFXANK, RGL1, RGMA, RGMB, RGMB-AS1, RGN, RGP1,
RGS2, RGS3, RGS5, RGS9, RGS9BP, RHBDD1, RHBDD2, RHBDF1, RHCE, RHEB, RHEBL1, RHNO1, RHOA, RHOB, RHOBTB2, RHOC, RHOF, RHOG, RHOQ, RHOT2, RHPN1, RHPN1-AS1, RIC8A, RIC8B, RIDA,
RIF1, RILP, RIMBP2, RIMKLA, RIMOC1, RIOK1, RIOK2, RIOK3, RIOX1, RIOX2, RIPK1, RIPK2, RIPOR3-AS1, RIT1, RITA1, RLF, RLIG1, RLIM, RLN1, RLN2, RMDN1, RMDN3, RMI1, RMI2, RMND1,
RMND5A, RMND5B, RMP24, RMRP, RN7SK, RN7SKP114, RN7SKP130, RN7SKP134, RN7SKP175, RN7SKP193, RN7SKP92, RN7SL2, RN7SL346P, RN7SL484P, RN7SL685P, RN7SL736P, RN7SL832P, RNA5SP146, RNA5SP21, RNA5SP283, RNA5SP60, RNASEH1, RNASEH1-DT, RNASEH2A, RNASEH2B,
RNASEH2C, RNASEK, RNASEK-C17orf49, RND1, RNF113A, RNF115, RNF121, RNF122, RNF123, RNF13, RNF130, RNF138, RNF139, RNF139-DT, RNF14, RNF141, RNF145, RNF149, RNF157, RNF157-AS1, RNF166, RNF167, RNF168, RNF181, RNF185,
RNF186, RNF187, RNF19A, RNF19B, RNF20, RNF213-AS1, RNF214, RNF216, RNF216P1, RNF220, RNF227, RNF26, RNF31, RNF34, RNF39, RNF4, RNF40, RNF41, RNF43, RNF44, RNF5, RNF6, RNF7, RNFT2, RNGTT,
RNH1, RNMT, RNPC3, RNPC3-DT, RNPEP, RNPS1, RNU1-1, RNU1-2, RNU11, RNU2-17P, RNU2-2, RNU2-37P, RNU2-63P, RNU4-1, RNU4-2, RNU5A-1, RNU5B-1, RNU5D-1, RNU5E-1, RNU6-1, RNU6-1276P, RNU6-1301P, RNU6-2, RNU6-781P, RNU6-8,
RNU6-9, RNU6-92P, RNU6ATAC, RNU7-1, RNU7-27P, RNVU1-14, RNVU1-15, RNVU1-19, RNVU1-2, RNVU1-21, RNVU1-22, RNVU1-26, RNVU1-27, RNVU1-28, RNVU1-2A, RNVU1-4, RNY1, RNY3, RNY4, RO60, ROBO3, ROCK1P1, ROCK2, ROGDI, ROMO1
